Transcription factor: HES2 (hes family bHLH transcription factor 2)
Species: Homo sapiens
Database: ChEA3, Enrichr query co-occurrence library
Content: the 300 genes that most often appear with the factor in gene lists submitted for enrichment analysis

Co-occurring genes (299):
CSTB, CDKN1A, GDF15, ESPN, REXO2, AURKB, CPA4, BHLHE40, MELTF, HHAT, TINAGL1, PXDN, LAMC2, HOOK2, NCOA3, ATF3, CELSR1, GJB2, EGR1, PTP4A3, DDR2, PGF, AHNAK2, MLF2, SLC2A1,
EPHA2, DLEC1, SERPINE1, BTG2, PLPPR3, GRHL3, LGALSL, FANCA, IGFBP3, LRIG1, LAMB3, VSIG2, CAMK2N1, LOXL2, CHD6, CHEK2, OVOL1, FGFR1, DSP, SULF2, FOS, SERPINB8, ITGB4, MAFB, TFCP2L1,
HOOK1, LIF, KRT19, CACNA1A, NTN1, ELF3, CXCL10, ADM, PRDM1, SLC7A5, RGS16, CASZ1, FGFR3, MRTFA, TACSTD2, EGR2, CD44, CYP1B1, TFAP2A, RAP1GAP, CA2, CCN1, FXYD3, FOSL1, KLF4,
DDIT4, LAMA4, GADD45A, TMEM45B, ACTA2, SYTL1, FADS1, CCND1, KRT17, JUN, GPRC5A, GJB3, SMIM29, PHLDA3, ALDH1A3, BMP7, S100A11P1, LPAR1, CRYBG2, CCN2, THBS1, PRNP, SDC4, COL1A1, AQP3,
TSPAN1, ID3, SDC1, NDRG1, CITED4, CPM, STC2, PKP1, GATD3, FHL2, ASS1, KCNMA1, KRT7, PPARG, SHISA2, NFIA, ANK1, NT5E, FOSL2, EPAS1, SOCS3, HBEGF, PTGES, CCND2, PITX1,
CORO2A, LGALS3, DUSP4, EGFR, FST, DUSP12, CA12, PDGFB, RUNX1, DHRS3, TRIM29, SGK1, C1QTNF1, FOXA1, KRT80, FOSB, CDKN1C, AHNAK, WNT4, ISG15, NAV2, KLF5, PCDH1, MAL2, SERPINB5,
JAG1, AREG, SLC6A2, UNC5B, DUSP5, SLPI, LIPG, PMEPA1, COL5A1, EHF, RRAD, NEURL1, TGFB2, NECTIN4, JUNB, SPSB1, FOXQ1, SERINC2, EFNB2, SPHK1, PLAU, PMAIP1, FBXO2, CYP1A1, IRF6,
IGF2, TNS4, BCL11B, TGFBI, E2F2, TCEA3, HPGD, ABCC3, ADGRG1, KLF2, DKK1, LCN2, PLK2, MYC, PLK3, KCNN4, ST6GALNAC2, FBXO32, IER5, FGFBP1, KRT18, EPS8L2, HSPA4L, FZR1, COL17A1,
PHLDA2, FN1, COLEC11, ESRP1, PTPRU, MEGF6, BIRC5, PLXNA2, CKB, EPPK1, IGFBP6, HECA, ZMAT3, TNFRSF25, FZD9, FSCN1, NUPR1, LGALS12, RRM2, HR, CEMIP, NR4A1, S100A2, PRKCSH, LAMP3,
CEBPD, TGM2, S100A9, PTHLH, MT2A, HSPG2, CDKN2B, LTBP3, NECTIN1, CDKN3, MAFF, MLPH, ERRFI1, CLDN4, CXCR4, GADD45B, NPPC, UPP1, NR1D1, CYP21A2, KIAA1217, ABCA1, BCL11A, CNTN1, PAEP,
IER3, ABLIM3, ACOT7, SEMA3B, EPN3, WNT7B, UBE2T, GALNT6, KRT8, NPAS2, SERPINB2, TGFA, CRISPLD2, IRS2, RHOU, DPYSL2, CHST3, SOX9, CRABP2, LPAR3, TRAF3, NOL3, GPNMB, GATA3, SLC7A11,
MSX1, SHANK2, HMOX1, AKAP12, PPP1R1B, VCAN, DLGAP5, CLU, WNT9A, ARL4C, TNFSF10, TSKU, ABTB3, CYFIP2, MSX2, NEURL1B, NGFR, EFNA2, MDGA1, PTGS2, TM4SF1, VGF, CRLF1, TUBB3
